microRNA set: acid sphingomyelin phosphodiesterase activity (GO:0061750)
Species: Homo sapiens
Database: miEAA, GO Annotations indirect mature

microRNAs (9):
hsa-miR-1289 hsa-miR-302c-5p hsa-miR-3184-3p hsa-miR-3198 hsa-miR-3691-3p hsa-miR-4294 hsa-miR-4309 hsa-miR-516b-5p hsa-miR-552-5p
